microRNA set: TMEM200A
Species: Homo sapiens
Database: miEAA, NPInter mature

microRNAs (33):
- hsa-miR-496
- hsa-miR-506-3p
- hsa-miR-374a-3p
- hsa-miR-1264
- hsa-miR-124-3p
- hsa-miR-146a-3p
- hsa-miR-146b-3p
- hsa-miR-4325
- hsa-miR-155-3p
- hsa-miR-767-3p
- hsa-miR-507
- hsa-miR-365a-3p
- hsa-miR-548b-3p
- hsa-miR-374b-3p
- hsa-miR-524-3p
- hsa-miR-557
- hsa-miR-3133
- hsa-miR-3199
- hsa-miR-29a-3p
- hsa-miR-129-2-3p
- hsa-miR-369-3p
- hsa-miR-944
- hsa-miR-766-3p
- hsa-miR-1269a
- hsa-miR-3122
- hsa-miR-624-3p
- hsa-miR-520d-3p
- hsa-miR-2052
- hsa-miR-1262
- hsa-miR-548o-3p
- hsa-miR-3169
- hsa-miR-101-3p
- hsa-miR-1283
